Transcription factor: BRPF1 (bromodomain and PHD finger containing 1)
Species: Homo sapiens
Database: TFLink, small-scale evidence

Targets (2):
- ING5 (inhibitor of growth family member 5): inferred by curator [TRRUST]; PMID 18794358, 29087512
- MEAF6 (MYST/Esa1 associated factor 6): inferred by curator [TRRUST]; PMID 18794358, 29087512
